# Proteins and DNA sequences in cardicac structures

Organism: Homo sapiens
Source: Enrichr library BioPlanet 2019
Set type: genes taking part in a curated pathway
Resource: https://tripod.nih.gov/bioplanet/

Genes (27):
NFATC1, PITX2, ATP2A2, RUNX2, PTPN11, SMYD1, SHH, MEF2C, SMAD6, BMP2, TBX1, FGF10, TBX2, NFATC4, HAND2, TGFB1, NFATC3, NOTCH1, HAND1, GATA4, TFAP2B, JAG1, NFATC2, FGF8, NKX2-5,
TBX5, SMARCD3
